mucopolysaccharidosis IVA
Xenopus tropicalis, Alliance of Genome Resources disease annotations

A mucopolysaccharidosis IV characterized by intracellular accumulation of keratan sulfate and chondroitin-6-sulfate resulting in short stature, skeletal dysplasia, dental anomalies, and corneal clouding that has material basis in homozygous or compound heterozygous mutation in the GALNS gene on chromosome 16q24.3.

Identifier: DOID:0111391
Synonyms: GALNS deficiencies; GALNS Deficiency; GALNS-RELATED CONDITION; Morquio A Disease; Morquio Syndrome A; MPS4A
Parent terms: is a autosomal recessive disease; is a mucopolysaccharidosis IV
Evidence codes: IEA electronic annotation

Associated genes (1):
- galns (galactosamine (N-acetyl)-6-sulfatase): implicated via orthology, IEA based on GALNS (Hsa)
